oligosaccharide biosynthetic process
Xenopus tropicalis, Gene Ontology annotations

The chemical reactions and pathways resulting in the formation of oligosaccharides, molecules with between two and (about) 20 monosaccharide residues connected by glycosidic linkages.

Identifier: GO:0009312
Synonyms: oligosaccharide anabolism; oligosaccharide biosynthesis; oligosaccharide formation; oligosaccharide synthesis
Parent terms: is a oligosaccharide metabolic process; is a carbohydrate biosynthetic process
Aspect: biological process
Evidence codes: IBA biological aspect of ancestor; IEA electronic annotation

Genes annotated directly (5):
- b3galt1 (Beta-1,3-galactosyltransferase 1): involved in, IBA
- mgat2 (mannosyl (alpha-1,6-)-glycoprotein beta-1,2-N-acetylglucosaminyltransferase): acts upstream of or within, IEA
- mgat2l (alpha-1,6-mannosyl-glycoprotein 2-beta-N-acetylglucosaminyltransferase like): acts upstream of or within, IEA
- mpdu1 (mannose-P-dolichol utilization defect 1): involved in, IBA
- st6galnac1 (ST6 (alpha-N-acetyl-neuraminyl-2,3-beta-galactosyl-1,3)-N-acetylgalactosaminide alpha-2,6-sialyltransferase 1): involved in, IBA
